Relations of Homo sapiens HMBOX1 in curated interaction databases, through Pathway Commons

HMBOX1 interacts with ABITRAM (IntAct/BioGRID) [PMID 25416956, 32296183]; AEBP2 (IntAct/BioGRID) [PMID 25416956, 32296183]; AIM2 (IntAct/BioGRID) [PMID 25665578]; AMOTL1 (IntAct/BioGRID) [PMID 27173435]; ANKRD36 (BioGRID) [PMID 32296183]; APP (BioGRID) [PMID 21832049]; ASB7 (IntAct/BioGRID) [PMID 25416956, 28514442, 32296183, 33961781]; ATP5PO (IntAct/BioGRID) [PMID 25416956]; BAZ2B (IntAct/BioGRID) [PMID 32296183]; BEND7 (IntAct/BioGRID) [PMID 32296183]; BRCA1 (IntAct/BioGRID) [PMID 29656893]; BRD1 (IntAct/BioGRID) [PMID 32296183]; BYSL (IntAct/BioGRID) [PMID 25416956, 32296183]; C8orf33 (IntAct/BioGRID) [PMID 25416956, 32296183]; CALM1 (BioGRID) [PMID 35271311]; CALM2 (BioGRID) [PMID 35271311]; CALM3 (BioGRID) [PMID 35271311]; CARD9 (IntAct/BioGRID) [PMID 25416956]; CBX8 (IntAct/BioGRID) [PMID 25416956, 32296183]; CCDC187 (BioGRID) [PMID 32296183]; CCNG1 (IntAct/BioGRID) [PMID 25416956]; CDADC1 (IntAct/BioGRID) [PMID 27173435]; CDC7 (IntAct/BioGRID) [PMID 32296183]; CDCA8 (IntAct/BioGRID) [PMID 32296183]; CDK18 (IntAct/BioGRID) [PMID 32296183].
HMBOX1 interacts with CHD3 (BioGRID) [PMID 28977666]; CIC (BioGRID) [PMID 29844126]; COBLL1 (IntAct/BioGRID) [PMID 27173435]; COIL (IntAct) [PMID 23685356]; CTNNB1 (BioGRID) [PMID 27684187]; DAB1 (IntAct/BioGRID) [PMID 25416956]; DKC1 (IntAct) [PMID 23685356]; DNTTIP1 (IntAct/BioGRID) [PMID 32296183]; DPF2 (IntAct/BioGRID) [PMID 26496610]; DSCC1 (IntAct/BioGRID) [PMID 26496610]; DYNLL1 (IntAct/BioGRID) [PMID 32296183, 33961781]; DYNLL2 (IntAct/BioGRID) [PMID 25416956, 31515488, 33961781]; EN1 (IntAct/BioGRID) [PMID 35140242]; ENKD1 (IntAct/BioGRID) [PMID 32296183]; ENTPD2 (IntAct/BioGRID) [PMID 21988832]; ETV6 (BioGRID) [PMID 32296183]; FAM117A (IntAct/BioGRID) [PMID 27173435]; FAM13C (IntAct/BioGRID) [PMID 25416956]; FAM161A (IntAct/BioGRID) [PMID 25416956, 32296183]; FAM217B (IntAct/BioGRID) [PMID 32296183]; FAM74A4 (IntAct/BioGRID) [PMID 25416956]; FAM74A6 (IntAct) [PMID 25416956]; FAM90A1 (IntAct/BioGRID) [PMID 32296183]; FARS2 (IntAct/BioGRID) [PMID 25416956]; FGF11 (IntAct/BioGRID) [PMID 32296183].
HMBOX1 interacts with FMR1 (IntAct/BioGRID) [PMID 26949739]; FNDC11 (IntAct/BioGRID) [PMID 25416956]; FOXP1 (BioGRID) [PMID 32296183]; FRMD6 (IntAct/BioGRID) [PMID 25416956]; FXR2 (IntAct/BioGRID) [PMID 25416956]; GAR1 (IntAct) [PMID 23685356]; GAS2L2 (IntAct/BioGRID) [PMID 32296183]; GNL3L (IntAct/BioGRID) [PMID 32296183]; GRHL1 (IntAct) [PMID 35013237]; GSC2 (IntAct/BioGRID) [PMID 32296183]; H4C1 (BioGRID) [PMID 30804502]; H4C11 (BioGRID) [PMID 30804502]; H4C12 (BioGRID) [PMID 30804502]; H4C13 (BioGRID) [PMID 30804502]; H4C14 (BioGRID) [PMID 30804502]; H4C15 (BioGRID) [PMID 30804502]; H4C16 (BioGRID) [PMID 30804502]; H4C2 (BioGRID) [PMID 30804502]; H4C3 (BioGRID) [PMID 30804502]; H4C4 (BioGRID) [PMID 30804502]; H4C5 (BioGRID) [PMID 30804502]; H4C6 (BioGRID) [PMID 30804502]; H4C8 (BioGRID) [PMID 30804502]; H4C9 (BioGRID) [PMID 30804502]; HNF1B (BioGRID) [PMID 27684187].
HMBOX1 interacts with HNRNPL (BioGRID) [PMID 28611215]; IFFO1 (IntAct/BioGRID) [PMID 27173435]; INO80B (IntAct/BioGRID) [PMID 32296183]; IPO13 (IntAct/BioGRID) [PMID 32296183]; KAT5 (IntAct/BioGRID) [PMID 25416956, 32296183]; KIF9 (IntAct/BioGRID) [PMID 32296183]; LIN28A (IntAct) [PMID 34816099]; LMNA (IntAct/BioGRID) [PMID 29568061]; LMO1 (IntAct/BioGRID) [PMID 32296183]; LMO3 (IntAct/BioGRID) [PMID 32296183]; LNX1 (IntAct/BioGRID) [PMID 25416956]; MAGEH1 (IntAct/BioGRID) [PMID 25416956]; MCRS1 (IntAct/BioGRID) [PMID 32296183]; MDC1 (BioGRID) [PMID 22990118]; MED23 (IntAct/BioGRID) [PMID 25281560]; MEMO1 (IntAct/BioGRID) [PMID 26186194, 28514442, 33961781]; MEOX1 (IntAct/BioGRID) [PMID 32296183]; MEOX2 (BioGRID) [PMID 32296183]; MFAP1 (IntAct/BioGRID) [PMID 25416956, 32296183]; MORF4L1 (IntAct/BioGRID) [PMID 25416956, 32296183]; MORF4L2 (IntAct/BioGRID) [PMID 32296183]; MRPL11 (IntAct/BioGRID) [PMID 25416956]; MRPL28 (IntAct/BioGRID) [PMID 25416956]; NHP2 (IntAct) [PMID 23685356]; NOP10 (IntAct) [PMID 23685356].
HMBOX1 interacts with NPIPA7 (IntAct) [PMID 25416956]; PAX5 (IntAct/BioGRID) [PMID 32296183]; PAX6 (IntAct/BioGRID) [PMID 32296183]; PIAS2 (IntAct/BioGRID) [PMID 32296183]; PICK1 (IntAct/BioGRID) [PMID 32296183]; PIP4K2B (IntAct/BioGRID) [PMID 25416956]; PKD1P1 (BioGRID) [PMID 25416956]; PKM (IntAct) [PMID 24606918]; POLDIP3 (BioGRID) [PMID 32296183]; POLL (IntAct/BioGRID) [PMID 32296183]; PRKAA1 (IntAct/BioGRID) [PMID 25416956]; PRKAA2 (IntAct/BioGRID) [PMID 25416956]; PRPF18 (IntAct/BioGRID) [PMID 32296183]; PYHIN1 (IntAct/BioGRID) [PMID 25665578]; RBMY2FP (BioGRID) [PMID 25416956]; RCOR3 (IntAct/BioGRID) [PMID 32296183]; REEP6 (IntAct/BioGRID) [PMID 25416956]; RPL9 (IntAct/BioGRID) [PMID 25416956, 32296183]; RPL9P7 (IntAct/BioGRID) [PMID 25416956, 32296183]; RPL9P8 (IntAct/BioGRID) [PMID 25416956, 32296183]; RPS25 (IntAct/BioGRID) [PMID 32296183]; S100P (BioGRID) [PMID 33961781]; SAP30L (IntAct/BioGRID) [PMID 25416956]; SCNM1 (IntAct/BioGRID) [PMID 30886144, 32296183]; SDCBP (IntAct/BioGRID) [PMID 32296183].
HMBOX1 interacts with SFR1 (IntAct/BioGRID) [PMID 25416956]; SH2D4A (IntAct/BioGRID) [PMID 25416956, 32296183]; SNRPB2 (IntAct/BioGRID) [PMID 25416956]; SNW1 (IntAct/BioGRID) [PMID 32296183]; SRF (IntAct) [PMID 35016035]; SYT6 (IntAct/BioGRID) [PMID 32296183]; TBP (BioGRID) [PMID 32296183]; TCEA2 (IntAct/BioGRID) [PMID 32296183]; TCEANC (IntAct/BioGRID) [PMID 25416956]; TP53BP1 (IntAct/BioGRID) [PMID 29656893]; TSGA10IP (IntAct/BioGRID) [PMID 32296183]; TUFM (IntAct/BioGRID) [PMID 32296183]; U2AF2 (IntAct/BioGRID) [PMID 32296183]; UBA6 (IntAct/BioGRID) [PMID 25416956]; UBE2I (BioGRID) [PMID 32296183]; UBE2Z (IntAct/BioGRID) [PMID 25416956]; VAX1 (IntAct/BioGRID) [PMID 32296183]; VIRMA (BioGRID) [PMID 29507755]; VPS72 (IntAct/BioGRID) [PMID 25416956]; WT1 (IntAct/BioGRID) [PMID 27229929, 32296183]; XRCC5 (IntAct) [PMID 23685356]; XRCC6 (IntAct) [PMID 23685356]; ZAR1L (BioGRID) [PMID 33961781]; ZBTB24 (IntAct/BioGRID) [PMID 25416956]; ZBTB26 (IntAct/BioGRID) [PMID 32296183].
HMBOX1 interacts with ZFYVE26 (IntAct/BioGRID) [PMID 32296183]; ZMAT2 (IntAct/BioGRID) [PMID 25416956]; ZMYM5 (IntAct/BioGRID) [PMID 32296183]; ZNF250 (IntAct/BioGRID) [PMID 32296183]; ZNF337 (IntAct/BioGRID) [PMID 25416956]; ZNF417 (IntAct/BioGRID) [PMID 25416956, 32296183]; ZNF521 (BioGRID) [PMID 32296183]; ZNF581 (IntAct/BioGRID) [PMID 25416956, 32296183]; ZNF587 (IntAct/BioGRID) [PMID 25416956]; ZNF688 (BioGRID) [PMID 26871637]; ZNF785 (BioGRID) [PMID 26871637].